Organism: Homo sapiens
Source: miEAA, miRWalk GO mature

microRNAs (16):
- hsa-miR-877-5p
- hsa-miR-1-3p
- hsa-miR-423-3p
- hsa-miR-126-3p
- hsa-miR-331-3p
- hsa-miR-92a-3p
- hsa-miR-34a-5p
- hsa-miR-335-5p
- hsa-let-7b-5p
- hsa-miR-155-5p
- hsa-miR-193b-3p
- hsa-miR-320a-3p
- hsa-miR-425-5p
- hsa-miR-182-5p
- hsa-miR-877-3p
- hsa-miR-26a-5p

microRNA set: GO0010226 response to lithium ion
